NIGHT BLINDNESS, CONGENITAL STATIONARY, TYPE 1B
Homo sapiens, DisGeNET, all sources

UMLS: C1850362
Class: Disease or Syndrome

Score 0.3 or more (12):
- GRM6 (glutamate metabotropic receptor 6)
- CACNA1F (calcium voltage-gated channel subunit alpha1 F)
- GNAT1 (G protein subunit alpha transducin 1)
- GNB3 (G protein subunit beta 3)
- TRPM1 (transient receptor potential cation channel subfamily M member 1)
- PDE6B (phosphodiesterase 6B)
- RHO (rhodopsin)
- SAG (S-antigen visual arrestin)
- SLC24A1 (solute carrier family 24 member 1)
- NYX (nyctalopin)
- LRIT3 (leucine rich repeat, Ig-like and transmembrane domains 3)
- GPR179 (G protein-coupled receptor 179)
